Set: pecam1
Organism: Homo sapiens
Source: Harmonizome dataset GeneRIF Biological Term Annotations
Set type: biological term
Association: gene-biological term associations from literature-supported statements describing functions of genes
Measurement: association by literature curation
platelet/endothelial cell adhesion molecule 1. The protein encoded by this gene is found on the surface of platelets, monocytes, neutrophils, and some types of T-cells, and makes up a large portion of endothelial cell intercellular junctions. The encoded protein is a member of the immunoglobulin superfamily and is likely involved in leukocyte migration, angiogenesis, and integrin activation. [provided by RefSeq, May 2010] (NCBI Entrez Gene Database, 5175)

Genes (39):
- ACE (angiotensin I converting enzyme)
- AGT (angiotensinogen)
- AKT1 (AKT serine/threonine kinase 1)
- ALCAM (activated leukocyte cell adhesion molecule)
- ATP5PF (ATP synthase peripheral stalk subunit F6)
- BDKRB2 (bradykinin receptor B2)
- CCR2 (C-C motif chemokine receptor 2)
- CD177 (CD177 molecule)
- CDH5 (cadherin 5)
- CXCL12 (C-X-C motif chemokine ligand 12)
- F11R (F11 receptor)
- F3 (coagulation factor III, tissue factor)
- FCGR2A (Fc gamma receptor IIa)
- FYN (FYN proto-oncogene, Src family tyrosine kinase)
- GAB1 (GRB2 associated binding protein 1)
- GP6 (glycoprotein VI platelet)
- ICAM1 (intercellular adhesion molecule 1)
- INS (insulin)
- ITGAV (integrin subunit alpha V)
- LAT (linker for activation of T cells)
- LDLR (low density lipoprotein receptor)
- LPA (lipoprotein(a))
- MAPK1 (mitogen-activated protein kinase 1)
- MAPK3 (mitogen-activated protein kinase 3)
- MSN (moesin)
- NOS3 (nitric oxide synthase 3)
- NOSTRIN (nitric oxide synthase trafficking)
- PECAM1 (platelet and endothelial cell adhesion molecule 1)
- PLA2G2A (phospholipase A2 group IIA)
- PTK2B (protein tyrosine kinase 2 beta)
- PTPN11 (protein tyrosine phosphatase non-receptor type 11)
- RHOA (ras homolog family member A)
- SELE (selectin E)
- SELP (selectin P)
- SH2D1A (SH2 domain containing 1A)
- STAT3 (signal transducer and activator of transcription 3)
- SYK (spleen associated tyrosine kinase)
- VCAM1 (vascular cell adhesion molecule 1)
- VEGFA (vascular endothelial growth factor A)
